TAOK1 (TAO kinase 1)
Homo sapiens, KEA3, ARCHS4.coexp library

Content: genes co-expressed with the kinase across public RNA-seq samples

Co-expressed genes (300):
ABI2, ACACA, ADAMTSL3, ADGRL2, ADGRL3, AFDN, AFF4, AGAP1, AGO3, AHCTF1, AHNAK, AKAP11, AKT3, ALMS1, ANK2, ANK3, ANKRD17, ANKRD50, APC, ARFGEF1, ARHGAP21, ARHGAP32, ARHGAP35, ARHGAP5, ARHGEF12,
ARHGEF9, ARID1B, ARIH1, ASCC3, ASH1L, ASTN2, ATG2B, ATM, ATP9A, ATP9B, ATRNL1, B4GALNT2, BIRC6, BLOC1S6, BLTP1, BMPR2, BOD1L1, BPNT2, BPTF, BRWD1, BRWD3, CAMSAP1, CAMSAP2, CANX, CCDC88A,
CDC42BPB, CDK12, CDKL5, CEP170, CEP192, CEP350, CERS6, CHD6, CHD8, CHD9, CHL1, CKAP5, CLASP1, CLASP2, CLIP1, CLSTN2, CLTC, CNOT1, CPEB2, CSNK2A1, CSPG4P11, DCLK1, DDX17, DDX6, DENND5B,
DGKH, DGKI, DICER1, DIP2B, DMXL1, DMXL2, DNAJC10, DNAJC13, DOCK1, DOCK9, DOP1A, DST, DUXAP9, DYNC1H1, DYNC1LI2, ECPAS, EIF4G3, EP300, ERBIN, ERC1, EXOC6B, FAM168A, FAM91A1, FAT1, FAT3,
FAT4, FEM1B, FER, FMNL2, FRK, FRY, FRYL, FSIP2, FUT9, GOLGB1, GPR79P, GRIN2B, GSK3B, GTF2I, GUCY1A2, HECTD1, HECTD4, HELZ, HERC1, HERC2, HIPK2, HIVEP2, HNRNPU, HOOK3, HUWE1,
IL6ST, INTU, IPO7, ITGAV, KALRN, KAT6A, KCNB1, KIAA1328, KIDINS220, KIF13A, KIF1B, KIF5B, KMT2A, KMT2C, LIFR, LIMD1, LNPEP, LPP, LRP1B, MACF1, MAN1A2, MAP2, MAP4K4, MDN1, MED13,
MED13L, MGA, MIB1, MIPOL1, MORC4, MPDZ, MPRIP, MTCL2, MTRNR2L1, MYCBP2, MYO5A, MYO9A, NBEA, NBPF1, NCKAP1, NDUFS1, NEDD4, NEO1, NF1, NFAT5, NIN, NIPBL, NLK, NOTCH2, NR2C2,
NRSN1, NSD1, NUFIP2, OR2C3, OR5BK1P, OSBPL8, PAFAH1B1, PANK3, PARG, PARGP1, PBX1, PCM1, PCNX1, PEAK1, PHF3, PIK3C2A, PJA2, PLCG2, POGZ, PRKDC, PRR14L, PRRC2B, PSD3, PTAR1, PTPN11,
PTPN13, PTPRD, PTPRG, PTPRS, PURB, QKI, QSER1, RABGAP1, RALGAPA1, RANBP2, RAP2A, RBM12B, RC3H2, REV3L, RIC1, RIF1, RLIM, RNF169, ROCK1, ROCK2, RPAP2, RUFY3, SACS, SBF2, SCAF8,
SCAMP1, SCN8A, SECISBP2L, SESN3, SETD5, SFT2D2, SHC3, SLC8A1, SLK, SMAD2, SMAD4, SMG1, SMG1P1, SMG1P3, SP1, SPAG9, SPRED1, SPTAN1, SPTBN1, STRN, SULT1B1, SYNE1, SYNE2, TAF1, TANC2,
TASOR, TCF20, TEAD1, TJP1, TLN2, TMEM45A, TMOD2, TNKS, TNPO1, TRIM2, TRIO, TRIP12, TRRAP, TTBK2, TULP4, UBN2, UBR3, UBR4, UBR5, UGGT1, USP24, USP34, USP9X, UTRN, VPS13A,
VPS13B, VPS13C, VPS13D, WDFY3, WDPCP, WDR74, WNK1, XPO1, YLPM1, YTHDF3, ZBTB37, ZC3H11A, ZDBF2, ZDHHC20, ZFYVE9, ZMYM4, ZNF354B, ZNF445, ZNF518A, ZNF532, ZNF608, ZNF609, ZNF704, ZRANB1, ZSWIM6
